Organism: Danio rerio
Source: FishEnrichr library Phenotype GeneRIF Predicted zscore
Set type: genes predicted for the term from their co-expression with genes already linked to it

Genes (78):
galr2b, mapk10, foxo6a, spred2b, npas4a, kif5aa, asic4a, pcdh15a, gdnfa, cxcr2, upk3b, nav3, fgf5, nr5a1a, fgf1a, nsmfb, spon1b, lurap1, tnni1a, sox6, b3glcta, msi2b, pcdh17, olfm1b, hdac9b,
onecut1, lgr4, kif1b, nsfa, mul2, cers1, sox17, gcgrb, clstn1, klf7a, sult4a1, adarb1a, olfm1a, lhx9, bhlhe41, hsp90aa1.2, avpr1ab, frzb, scube1, ntrk3a, kcnq3, ifng1r, rxfp1, zic3, stmn4,
hsp70.3, tgfbi, bhlhe40, sema6a, foxo6b, kcnip3b, atp6ap2, kidins220b, nr4a3, tafazzin, tcf7l2, celf2, pth4, slit1a, nrp2b, sema5a, dner, aicda, cyp21a2, slit2, flot1a, l1camb, cdk5r1b, gpr151, ntrk2b,
nrg1, sim1a, mxtx2

Set: oocyte maturation
